Compound: losartan
Species: Homo sapiens
Database: DSigDB
Evidence: PubChem bioassay activity

Targets (2):
- CYP3A4 (cytochrome P450 family 3 subfamily A member 4): Potency 19.9526 uM
- PPARG (peroxisome proliferator activated receptor gamma): Ratio Potency (uM) 16.9301 uM; Potency 23.9145 uM
